Organism: Xenopus tropicalis
Source: Gene Ontology annotations
Aspect: biological process
Evidence codes: IBA biological aspect of ancestor

Genes annotated directly (1):
- gcdh (glutaryl-CoA dehydrogenase): involved in, IBA

Further genes annotated to more specific terms (9):
elovl7, elovl4, elovl3, elovl1, acsl1, acsl6, elovl6, acsl5, elovl5

GO term: fatty-acyl-CoA biosynthetic process
The chemical reactions and pathways resulting in the formation of a fatty-acyl-CoA, any derivative of coenzyme A in which the sulfhydryl group is in thiolester linkage with a fatty-acyl group.
Identifier: GO:0046949
Synonyms: fatty acyl CoA biosynthetic process; fatty-acyl-CoA anabolism; fatty-acyl-CoA biosynthesis; fatty-acyl-CoA formation; fatty-acyl-CoA synthesis
Parent terms: is a fatty-acyl-CoA metabolic process; is a acyl-CoA biosynthetic process; is a fatty acid derivative biosynthetic process
Child terms with annotated genes: long-chain fatty-acyl-CoA biosynthetic process (9)
